Organism: Homo sapiens
Source: Enrichr library Jensen TISSUES
Set type: genes or proteins expressed in a tissue or cell type
Resource: http://tissues.jensenlab.org/

Genes (14):
- COPG1 (coat protein complex I subunit gamma 1)
- ALPP (alkaline phosphatase, placental)
- IMPA1 (inositol monophosphatase 1)
- RPS6KB2 (ribosomal protein S6 kinase B2)
- ERCC6 (ERCC excision repair 6, chromatin remodeling factor)
- SGO1 (shugoshin 1)
- MUL1 (mitochondrial E3 ubiquitin protein ligase 1)
- AOPEP (aminopeptidase O (putative))
- KLHL4 (kelch like family member 4)
- TMEM54 (transmembrane protein 54)
- FANCL (FA complementation group L)
- PLCB4 (phospholipase C beta 4)
- MIR155HG (MIR155 host gene)
- TRARG1 (trafficking regulator of GLUT4 (SLC2A4) 1 (gene/pseudogene))

Gene set: Mandible
